# adrenomedullin receptor complex

Organism: Bos taurus
Source: Gene Ontology annotations
Aspect: cellular component
Evidence codes: IEA electronic annotation

A transmembrane, G protein-coupled signaling receptor complex which is capable of adrenomedullin receptor activity.

Genes annotated directly (3):
- RAMP2 (receptor activity modifying protein 2): part of, IEA
- CALCRL (calcitonin receptor like receptor): part of, IEA
- RAMP3 (receptor activity modifying protein 3): part of, IEA

Identifier: GO:1903143
Parent terms: is a G protein-coupled receptor dimeric complex; is a calcitonin family receptor complex
